DNA-templated transcriptional preinitiation complex assembly (GO:0070897)
Caenorhabditis elegans, WormEnrichr library GO Biological Process 2018

Set type: genes annotated to a Gene Ontology biological process

Genes (15):
B0336.13 gtf-2A2 mdt-6 sna-1 taf-11.1 taf-11.2 taf-11.3 taf-12 taf-6.1 taf-6.2 taf-7.1 taf-7.2 tbp-1 tlf-1 vep-1
